Organism: Homo sapiens
Source: Harmonizome dataset DisGeNET Gene-Disease Associations
Set type: disease
Association: gene-disease associations curated from genetic association studies
Measurement: genetic association by data aggregation from genome-wide association and other genetic association studies

Genes (34):
- CSF2 (colony stimulating factor 2)
- CHI3L1 (chitinase 3 like 1)
- AKT1 (AKT serine/threonine kinase 1)
- CX3CL1 (C-X3-C motif chemokine ligand 1)
- AKT3 (AKT serine/threonine kinase 3)
- PIK3CG (phosphatidylinositol-4,5-bisphosphate 3-kinase catalytic subunit gamma)
- CTSL (cathepsin L)
- ARTN (artemin)
- CXCL1 (C-X-C motif chemokine ligand 1)
- ADAMTS3 (ADAM metallopeptidase with thrombospondin type 1 motif 3)
- ELN (elastin)
- AKT2 (AKT serine/threonine kinase 2)
- IL10 (interleukin 10)
- COL9A3 (collagen type IX alpha 3 chain)
- PTK2B (protein tyrosine kinase 2 beta)
- IGF1 (insulin like growth factor 1)
- IL23A (interleukin 23 subunit alpha)
- COL11A1 (collagen type XI alpha 1 chain)
- DGCR2 (DiGeorge syndrome critical region gene 2)
- MMP13 (matrix metallopeptidase 13)
- ADAMTS4 (ADAM metallopeptidase with thrombospondin type 1 motif 4)
- BDNF (brain derived neurotrophic factor)
- TNF (tumor necrosis factor)
- PIK3CD (phosphatidylinositol-4,5-bisphosphate 3-kinase catalytic subunit delta)
- PIK3CB (phosphatidylinositol-4,5-bisphosphate 3-kinase catalytic subunit beta)
- CX3CR1 (C-X3-C motif chemokine receptor 1)
- AMH (anti-Mullerian hormone)
- PTGS2 (prostaglandin-endoperoxide synthase 2)
- CXCL8 (C-X-C motif chemokine ligand 8)
- IL6 (interleukin 6)
- PIK3CA (phosphatidylinositol-4,5-bisphosphate 3-kinase catalytic subunit alpha)
- IL17A (interleukin 17A)
- LAMC2 (laminin subunit gamma 2)
- MMP3 (matrix metallopeptidase 3)

Set: Intervertebral Disk Displacement
Link: https://www.disgenet.org/browser/0/1/0/C0021818
